Gene set: ZNF100 human tf ARCHS4 coexpression
Species: Homo sapiens
Database: Enrichr library ARCHS4 TFs Coexp
Set type: genes whose expression correlates most with the named gene across public RNA-seq samples
Resource: http://amp.pharm.mssm.edu/archs4

Genes (299):
KCNJ14 ZNF713 ZNF382 AC110926.4 ATP1A4 RP11-58E21.1 YWHAQP5 SERF1B IZUMO2 MRS2 GPLD1 NANOG ZNF101 ACBD7 SLC16A7 LLPH SLC25A16 NUGGC ZNF626 MRPL42 MARVELD3 ZNF738 MYCBPAP SPATA6L MBD5
AP006285.2 RAET1E SPATA17 CFAP97D1 HACE1 PDCD6IPP2 MRPS17P1 KIR3DX1 AC090453.1 LRRC74B MOGAT3 NOS2P3 GJD2 CTD-2554C21.2 CCDC30 PGBD4 MRPS17 NPAP1 SCAI SLC9A4 ODF2L ZNF519 RP11-154D6.2 FUT1 CASD1
ORC4 CENPK ZNF835 ACOXL AP4S1 F2RL3 RSKR TRIM72 DMAC2L GLB1L3 RBM27 RLIG1 CCNB3P1 RP11-15G8.1 ZNF566 RP11-44F14.1 TFAP4 RP11-111M22.2 SLC14A2 ESCO2 RNFT2 IBA57 CEP78 ZNHIT3 MORN3
PHIP ZNF445 LCTL UBE2V2 SLC35E3 SPC25 RP5-1000K24.2 PCBD2 C2orf92 HNRNPA1P54 SNRPEP5 GYG2P1 LYRM4 ZNF596 ZC3H8 GSTT4 ZNF850 TRIM73 BCDIN3D SLFN12L PCDHA4 HERC2P5 SUZ12P1 ZNF766 TMEM116
GEMIN6 CTD-2545M3.6 ZNF639 ZNF426 C2orf81 CATSPERB CDKN2AIP ZNF891 HCAR1 RO60 ZKSCAN3 THAP5 PCDHB1 ZDHHC15 MCF2L2 UQCRHL NPM1P13 MPLKIP ZNF43 ZNF431 RSRC1 AGO3 EIF3E MGAT4C TMEM135
GPR137C C4orf36 FAM221A TMSB15A METTL2B ZBTB25 LA16C-306E5.1 ZNF280B CEACAM22P GTF2H5 ZNF70 ADAMTS4 ZNF556 ZNF829 ZNF268 RP11-646I6.3 AFG2A BCLAF1 ORC6 METTL2A ZNF397 NPFFR1 RRP15 CFAP92 PAAF1
RP11-354K4.1 AL365202.1 EFCAB11 CCDC122 CHST5 TMEM213 RPAIN XRCC2 OLA1P3 XKR9 ZNF578 ZNF716 ZNF37BP ATF7IP AC016712.1 POU2F3 CA5A RP11-484L7.2 ADAMTSL3 RP11-749H20.3 MTHFD2P1 LRRC49 HELB GNRHR2 TPTE2P2
CEP43 EFCAB3 MAS1 ZNF20 ZNF813 CRPPA GTF2IP7 AP003068.18 ATP6V0A2 MYO3B PNISR RP11-484L7.1 AK9 ZNF121 TNRC6B EIF4E ZNF665 GTF2IRD2 RP11-74M13.4 NHLRC2 MCMDC2 ZNF486 AP006285.1 SNRPD1 TBCK
ZNF345 ZNF99 ZNF708 CFAP68 ZNF273 NOL9 AC156455.2 MDM4 CEP41 RP11-93O17.2 XPNPEP3 NRADDP ZBTB8B EXOSC8 HELLS ZNF506 KB-1980E6.2 ZNF8 ZNF320 ZNF347 GALR1 RP11-551L14.4 PPIAP33 TMEM68 AC006509.7
KCNG4 RP11-307A17.2 HYPK DRAXIN CNR2 PIAS2 RAD51D ZNF788P PRKRA P2RX5-TAX1BP3 ALG14 MMS22L ASB3 ABRAXAS1 CTC-281F24.3 ZYG11A METTL6 CTD-2521M24.4 PTGES3L ZNF430 ZNF714 PSPN RANBP17 ZNF26 AC008565.1
FBXO48 ZNF257 ZNF333 CTD-2290C23.1 CD2AP SERF1A RP11-473P24.2 CHRNA7 METTL18 PLEKHD1 NAP1L1 PKD1L2 ZNF286B TMPRSS11BNL ZBTB8A RP11-153M7.3 ZNF674 SHPRH AC073065.3 ZNF814 HINFP LHFPL5 ZNF667 ZNF527 IPO5P1
OTUD6A SKA1 SHOX PCDHB13 USHBP1 TVP23BP1 EML5 ADGRD2 ZNF726 NUDCD2 ZNF66 RP11-586D19.1 ZNF793 HAUS1 DLEU1 PDE4C N4BP2 ZNF283 CRX ZNF677 PDE11A RPS6KA5 HERC2P8 ZNF969P
